# MP_INCREASED_HEPATOCYTE_APOPTOSIS

Organism: Mus musculus
Source: MSigDB 2026.2.Mm, Mammalian Phenotype Ontology

increase in the number of hepatocytes undergoing programmed cell death

Members (52):
- Adamts3 (ADAM metallopeptidase with thrombospondin type 1 motif 3)
- Adar (adenosine deaminase, RNA-specific)
- Aldh2 (aldehyde dehydrogenase 2, mitochondrial)
- Cbs (cystathionine beta-synthase)
- Ccr2 (C-C motif chemokine receptor 2)
- Creld2 (cysteine-rich with EGF-like domains 2)
- Ctnnb1 (catenin beta 1)
- Entpd5 (ectonucleoside triphosphate diphosphohydrolase 5)
- Epo (erythropoietin)
- Epor (erythropoietin receptor)
- Ercc1 (excision repair cross-complementing rodent repair deficiency, complementation group 1)
- Faim (Fas apoptotic inhibitory molecule)
- Gba1 (glucosylceramidase beta 1)
- Glmp (glycosylated lysosomal membrane protein)
- Igfbp1 (insulin-like growth factor binding protein 1)
- Ikbkb (inhibitor of kappaB kinase beta)
- Ikbkg (inhibitor of kappaB kinase gamma)
- Il10 (interleukin 10)
- Il6ra (interleukin 6 receptor, alpha)
- Iqgap2 (IQ motif containing GTPase activating protein 2)
- Jun (Jun proto-oncogene, AP-1 transcription factor subunit)
- Krt18 (keratin 18)
- Ldlr (low density lipoprotein receptor)
- Lep (leptin)
- Lepr (leptin receptor)
- Map2k4 (mitogen-activated protein kinase kinase 4)
- Meis2 (Meis homeobox 2)
- Mir149 (microRNA 149)
- Mycn (Mycn proto-oncogene, bHLH transcription factor)
- Ncoa5 (nuclear receptor coactivator 5)
- Ncoa6 (nuclear receptor coactivator 6)
- Nfe2l2 (nuclear factor, erythroid derived 2, like 2)
- Nr1h4 (nuclear receptor subfamily 1, group H, member 4)
- Nrbf2 (nuclear receptor binding factor 2)
- Polb (polymerase (DNA directed), beta)
- Pon3 (paraoxonase 3)
- Rb1cc1 (RB1-inducible coiled-coil 1)
- Rbck1 (RanBP-type and C3HC4-type zinc finger containing 1)
- Rela (Rela proto-oncogene, NFKB subunit)
- Rgn (regucalcin)
- Rnf139 (ring finger protein 139)
- Sec61a1 (SEC61 translocon subunit alpha 1)
- Selenop (selenoprotein P)
- Selenov (selenoprotein V)
- Slc20a1 (solute carrier family 20, member 1)
- Slc25a17 (solute carrier family 25 (mitochondrial carrier, peroxisomal membrane protein), member 17)
- Sod2 (superoxide dismutase 2, mitochondrial)
- Sumf1 (sulfatase modifying factor 1)
- Timp3 (tissue inhibitor of metalloproteinase 3)
- Tnip1 (TNFAIP3 interacting protein 1)
- Vasn (vasorin)
- Xbp1 (X-box binding protein 1)

Exact source: MP:0003887
